# ZM 241385

Organism: Homo sapiens
Source: DSigDB
Evidence: ChEMBL activity

Targets (1):
- CYP3A4 (cytochrome P450 family 3 subfamily A member 4): Potency 15848.9 nM; AC50 15848.9 nM
